Set: GOBP_WHITE_FAT_CELL_DIFFERENTIATION
Species: Mus musculus
Database: MSigDB 2026.2.Mm, GO biological process
Description: white fat cell differentiation
Exact source: GO:0050872

Members (26):
Snai2, Ncor2, Sirt1, Retreg1, Cebpa, Ffar4, Pparg, Fgf10, Npr2, Scd1, Ctbp2, Atf2, Wfdc21, Lncbate10, Prdm16, Pdgfra, Tbl1xr1, Creb5, Fam83a, Ehmt1, Ctbp1, Adig, Per2, Zfp423, Fabp4,
Tle3
